prenylcysteine catabolic process
Dictyostelium discoideum, Gene Ontology annotations

The chemical reactions and pathways resulting in the breakdown of prenylcysteine, 3-methyl-2-buten-1-yl-cysteine, a derivative of the amino acid cysteine formed by the covalent addition of a prenyl residue.

Identifier: GO:0030328
Synonyms: prenylcysteine breakdown; prenylcysteine catabolism; prenylcysteine degradation
Parent terms: is a modified amino acid catabolic process
Aspect: biological process
Evidence codes: IEA electronic annotation

Genes annotated directly (1):
- DDB_G0287201 (hypothetical protein): involved in, IEA
